Organism: Drosophila melanogaster
Source: Gene Ontology annotations
Aspect: molecular function
Evidence codes: IBA biological aspect of ancestor; IDA direct assay

Genes annotated directly (1):
- dnk: enables, IDA PMID:34768989; IBA

GO term: deoxyadenosine kinase activity
Catalysis of the reaction: 2'-deoxyadenosine + ATP = ADP + dAMP + 2 H+.
Identifier: GO:0004136
Parent terms: is a deoxynucleoside kinase activity
